# uridylyltransferase activity

Organism: Arabidopsis thaliana
Source: Gene Ontology annotations
Aspect: molecular function
Evidence codes: IEA electronic annotation

Catalysis of the transfer of an uridylyl group to an acceptor.

Genes annotated directly: enables, IEA (6):
- GlcNAc1pUT1 (N-acetylglucosamine-1-phosphate uridylyltransferase 1)
- GlcNAc1pUT2 (N-acetylglucosamine-1-phosphate uridylyltransferase 2)
- UGP1 (UDP-GLUCOSE PYROPHOSPHORYLASE 1)
- UGP2 (UDP-glucose pyrophosphorylase 2)
- UGP3 (UDP-glucose pyrophosphorylase 3)
- USP (UDP-sugar pyrophosphorylase)

Further genes annotated to more specific terms (5):
AT3G45760, AT2G45620, AT5G46420, HESO1, AT5G18200

Identifier: GO:0070569
Synonyms: uridyl transferase activity; uridyltransferase activity
Parent terms: is a nucleotidyltransferase activity
Child terms with annotated genes: UDP-N-acetylglucosamine diphosphorylase activity (5); UDP-glucose:hexose-1-phosphate uridylyltransferase activity (1); glucuronate-1-phosphate uridylyltransferase activity (1); RNA uridylyltransferase activity (3); UTP-monosaccharide-1-phosphate uridylyltransferase activity (5); UDP-N-acetylgalactosamine diphosphorylase activity (2)
